Organism: Homo sapiens
Source: GTRD 20.06 (part 8 of 8)
Method: at least one ChIP-seq meta-cluster of the factor in the promoter, -1000 to +100 bp from the transcription start site

Bound genes, continued:
MIR193B, RXYLT1, TOM1L1, KLHL42, RPL9P14, ENSG00000253702, ANKRD10, MYO15B, USP14, ENSG00000229782, EMG1, KCNS3, DMGDH, SLC41A3-AS1, KLHL28, PCDHB11, NDUFA13, TRMT1L, CRTC3, ADD1, ENSG00000249085, AC011511.3, ARFGAP1, GPKOW, ABTB2,
COX14, RFPL2, MCAT, HOXD9, ENSG00000280139, WT1, ENSG00000251526, ZIC1, GALNT4, LYRM9, ENSG00000280359, ENSG00000245468, BCDIN3D-AS1, GPR89P, GALNT11, ENSG00000279539, AL008718.2, ENSG00000267595, SEPTIN7P2, RBM15-AS1, ZFP82, BAIAP3, ZNF704, ZNF689, AGFG1,
VMP1, CSMD3, SPACA9, PLEKHG7, DTX1, ZNF461, KCNK3, HAS2, IRF8, ENSG00000279306, DKFZP434A062, ENSG00000267278, TPGS2, FRAT1, LOC105372558, SEPTIN11, NAPA, MRPS9, ENSG00000270069, ENSG00000253234, NFATC2, PDZD11, CYP51A1, LINC01923, ENSG00000242147,
KLHL27, MPP3, RUSF1, GSK3A, PIGC, LONP1, BARHL2, RNU6-696P, UBXN2A, SSBP4, RRAGA, ENSG00000252850, ENSG00000234509, CPA4, ENSG00000251161, WDR36, GPC2, LRRC52, REX1BD, KAT7, MAFG-AS1, USP27X-DT, WDR11-DT, LOC102724087, AC005523.1,
CTSB, ENSG00000250091, METTL8, ENSG00000205794, CEBPB-AS1, GALNT13, FBXW4, CRCP, TP53RK, ENSG00000115239, PAQR5, SETMAR, C12orf75, ATP10B, PCMTD1, ZNF470-DT, KIF3C, CALB1, CHMP4A, SDF4, LETR1, HTRA3, ENSG00000282278, GREM2, B9D2,
MIR4531, RUBCN, LCNL1, SNORD105, IFNLR1, TMEM132E, PADI2, PIM2, LIG1, DHH-AS1, ENSG00000280302, ENSG00000278237, GABPB1, AC005972.3, ABL1, TMEM106C, ZNF385D-AS2, PLEKHA1, ROMO1, PRPF8, STRIP2, AC025262.1, ADIPOR2, MET, PLEKHM2,
TSKU-AS1, ME2, ENSG00000259349, TLE3, SPATA17, GET4, GTF2E1, ENSG00000237073, RNASEK, UBLCP1, DPF1, ENSG00000224602, ENSG00000223419, ENSG00000260714, TXNDC5, ENSG00000278905, KBTBD6-DT, POPDC1-AS1, PDK2, JPX, AC106738.1, STIM2, RAB11FIP2, RBFOX2, TMCC2,
ENSG00000233487, STX16, RPS16, ENSG00000224358, MASP1, ENSG00000216523, GFER, AC010997.5, CACNG2, ENSG00000253865, AL138767.2, TXLNA, TFF1, SYNCRIP, ZZZ3, PPP5D1P, RAB7B, ACSF3, FZD6, ZC3HAV1, GLG1, CCDC175, AL360268.1, RNU4-89P, SEPTIN4-AS1,
NISCH, AC011495.3, ENSG00000256717, AC079949.1, MTBP, RBM11P1, BICD1, ENSG00000259054, GALT, STK32A, MED4, RTF2, MOSMO, FGL2, MCPH1, C10orf88B, SLC30A7, PPP3CB-AS1, KRABD4, IL17RB, OSER1-DT, PLIN3, INPP5A, CEP170B, PHLDB1,
LINC02458, FBXL6, LEMD2, ACAD9, PMVK, SNAI3-AS1, GPHRB, ENSG00000245904, TRPT1, MED10, ATP8A1, QPRT, AL020997.2, SYS1, ZNF519, CD34, RITA1, NBN, AC023043.4, SAMD8, OSBP, OBSL1, RMND5A, LAMP3, ENSG00000228917,
ZNF620, ENSG00000259475, RN7SL118P, DTWD2, MXD1, BCAP29, CLPTM1L, SCAMP2, BCL2A1, RSPH4A, CEP290, GRK4, NBEA, ENSG00000226944, RP9P, PDCD6IP, RPS6, MAN2C1, AKT1, PI16, AC011389.2, SLC35F6, SIRT2, RNF25, ARPC1B,
IMPDH2, DNA2, CRHR2, HNF4G, GABPA, ENSG00000241143, C10orf95-AS1, RTN4RL1, RPSAP65, AFG1L, AC087222.1, VBP1, RNU6-1262P, AC090970.2, AC025947.1, HABP4, IAH1, AC005606.2, ANXA11, AP000282.1, CNPPD1, LRRC63, METTL5, ENSG00000259962, ENSG00000213888,
KATNAL1, ENSG00000281613, UBB, ENSG00000281781, AC245052.1, PTGES3L, LTAP1, TMEM120B, GASK1B-AS1, GIPC3, PGD, UNKL-AS1, ANXA8L1, LAMP2, ENSG00000277968, ZNF790, SSR2, ENSG00000267261, KDM5B, CDC26, DNAI4, ATF6, ENSG00000271938, XAF1, PTPRC,
ARPC4, ENTR1, RFX2, LMO7-AS1, NPR3, NICOL1, CD63, MCM5, GABRA1, PKD1, MICAL3, AC073525.1, ENSG00000260249, TESC, ENSG00000271680, ENSG00000277981, CINP, MUC6, MIR4279, RP9, ENSG00000271495, SMARCD2, NIBAN3, SLIRP-OT1, ESPL1,
MT1G, FGF5, ZNG1C, PDE3B, PDK1, CEP15, DTNBP1, AC103952.1, PNPLA8, CWC22, PAX6, TMEM147-AS1, BCAT1, PAX1, SGCZ, ENSG00000227177, STAP2, EPHA5, CDIN1, POGZ, AC019211.1, ENSG00000272710, EIF3E, NKRF, DGAT2L7P,
SDHAP3, PPT1, MAGED1, TRAJ61, RN7SKP140, AC108488.1, ELOVL5, MRTO4, AC074031.1, CFAP74, NLRP3, ARPP21-AS1, AANAT, ENSG00000224614, DDRGK1, ENSG00000270269, ENSG00000248578, ENSG00000279613, ENSG00000273217, OGFOD3, POLRMT, RNU7-46P, RARRES1, SHCBP1, HES7,
LOC105370777, LPXN, MASCRNA, UMAD1, AC005323.2, PLEKHG5, CPOX, FAM86C2P, AK9, COL16A1, RASL10B, TEAD4, HSPA5, MIR4437, CYRIA, ZNF717, ATP7A, AC242426.2, MIR3188, ZNF281, ENSG00000236318, NME4, DDX10, VGLL3, LINC00052,
REEP5, ARL8B, ATP1A1-AS1, ENSG00000223473, COQ10B, LOC124903667, TMEM266-AS1, COXFA4L2, RPSAP20, RNF114, MCOLN2, EN2-DT, ALDH5A1, PUS7, LINC01837, TVP23B, ENSG00000235371, CDX2, CACNG7, SCN8A, RPL8, CORIN, EIF1AX, LOC105373953, SLC44A3,
NOTCH2P1, TFAP2E-AS1, KAT6A, HOXD8, CHRNE, TTC39B, NCBP2L, ENSG00000231840, AC073842.2, ENSG00000249540, ENSG00000249096, FCRLA, UBASH3B, GRAMD2A, XKR4, ADNP, NKAPD1, BAZ2B, ENSG00000254363, HYDIN, GPSM2, TCN2, ENSG00000260318, REEP4, TMC6,
SUGT1P3, ST8SIA5, ENSG00000259984, ENSG00000256028, BAZ1B, GNPDA2, GTF2IP12, TM9SF3, RNA5SP146, PARP10, CAPN5, AC073896.4, Z97205.1, ENSG00000269069, GSKIP, PTPN11, ENSG00000250061, AC092068.1, AC006460.1, ZNF440, YAF2, ETFBKMT, PRDM4, LRRC77P, NEURL4,
EVX2, CYB561A3, MIR5689HG, ARHGEF12, TBCCD1, INTS2, ENSG00000271949, NLRP14, SAMMSON, MALT1, ZDHHC22, RPSAP71, GRIN1, AC090948.2, LOC124905013, ASTILCS, ENSG00000257489, LOC124900471, AC012676.3, AC103724.3, MAPK12, SNAP47, LGALS3, TMEM208, TRIM21,
MTND4P28, MYO18A, MRS2, CPNE1, FANCA, BAZ2A, VIPAS39, LOC124907725, MIR23A, PARD6A, CLSTN3, PITHD1, PRX, SNTG1, PXK, CNPY2, COL15A1, HHIP-AS1, FHL3, ENSG00000216657, ZNF845, PYROXD2, TMCO4, ZMAT2, ENSG00000278982,
ENSG00000253390, SEMG1, ENSG00000279711, ARSA, AC104506.1, PUS10, RALGAPB, AL136982.7, LIMCH1, BCKDK, RNU6-169P, ST8SIA1, CCDC28B, GPRC5A, DLGAP5, MMP17, AC242842.1, CYTH4, FAM114A1, RNLS, LINC02762, PFKFB3-AS1, MIR22HG, ZKSCAN2, PPIG,
FLAD1, ZNF212, AC018358.1, RASAL3, LIF, USP44, NEIL1, AC005609.4, STX18, ENSG00000253181, DDI2, ENSG00000249209, HS3ST4, CFAP126, VPS36, AGBL3, DNAJB12, HOXA4, PIGO, WDR35-DT, EMD, GTF3C3, PITX1-AS1, HRAT17, GSTO2,
CITED1, FRMD6-AS1, SLC9A5, ZFAND5, KIF11, SOX6, CKMT2-AS1, ARHGEF16, PCDHGA5, LHPP, ZBED8L, SPACA4, PELO-AS1, IFI44, ZNF460-AS1, GNAQ, ZNF728, PPIL1, FOXH1, RAB3B, LINC01716, LOC105374796, HSPB1, PCBP3, RPL31P11,
DHRS1, AL031848.2, ENSG00000260927, ENSG00000188002, LINC02889, GASK1B, AC135050.4, TMEM184B-AS1, ENSG00000264860, HOXC5, AC243585.1, CFDP1, MIR425, CBX7, ME1, ZNF787, ENSG00000282836, ACOT2, LOC107985020, RNF227, IL16, MIR4749, AP001432.1, ENSG00000259275, SMS,
GPR161, ENSG00000273046, CCL27, ULBP1, ENSG00000263873, ACOX1, KIN, RNMT, ENSG00000283525, MRPS7, ENSG00000251317, TMEM147, LAGE3, CCDC188, TSACC, ZCCHC14, ENSG00000276189, AC084036.1, HNRNPR, AKAIN1, DISC1, HBM, ICE1, PUSL1, P4HA3,
AL441943.1, SUPV3L1, SERPINB1, ENSG00000260441, LRRC2-AS1, LAPTM5, RYK, RLIG1, AP005131.3, LXN, GRHL2, LINC00471, CEP295, HCRTR1, ENSG00000282995, LUM, VMA12, SLC9A3-OT1, SIM2, CRPPA-AS1, HS6ST1, EXOC3L1, TXN, ZBTB22, PGBD2,
XIST, DNAAF11, ZSWIM6, ENSG00000237892, PALM, TRBV30, FMR1-AS1, LINC02641, TBL3, ACTR1B, DHFR, NTPCR, FTCDNL1, DR1, VPS8, ENSG00000280221, LOC105369187, RNU6-103P, ENSG00000278526, PCLO, CDKN2C, SPRYD4, ZNF616, ARAF, RNU7-19P,
EMID1, ENSG00000223734, ZNF644, AL021026.1, ENSG00000267340, SACK1G, HDAC3, LOC105371279, AC048341.2, RPL7A, ENSG00000213642, EEF2KMT, GSN, ENSG00000278952, RAD51D, FNDC3A, THOC1, NUDT7, FSD1L, ENSG00000231565, EIF2B5, ENSG00000277966, ANO1, VPS72, RPE,
PLXNB2, ZNF703, LINC02848, ENSG00000272693, LSAMP, MFAP4, LINC01504, LINC00473, SPEF1, SPDEF, HPRT1, PSRC1, ENSG00000213160, LINC02891, BMERB1, SNORA80E, RNU6-220P, ENSG00000272459, SPATA6, CCDC42, FGF1, HSPE1, DGKZ, ZNF542P, ENSG00000239706,
RABL2A, OR4A9P, DYNLT2B, NF1P6, SH3BGRL3, ENSG00000226067, HERPUD2, TPPP, KIAA1671-AS1, ENSG00000237137, PMEL, ENSG00000205464, ANKRD63, CA2, COX17, SUSD1, MRGPRX1, SPIN2B, ENSG00000260156, DTD1, ADORA2A, NUFIP2, PALD1, CCDC136, ENSG00000233098,
RNA5SP298, FAM135A, TMEM52, ADO, HTR2B, POFUT4, MT-TL1, RPL17P30, CCDC142, RPL22, ALDH1A2, CXCL16, ANKZF1, AC008395.1, LOC124904137, PBK, NOC4L, PIP4K2A, NORAD, NBPF14, MAP2K5, MARCHF7, APOL2, PPP1R3D, CD7,
ERCC6L2, NOM1, MIR7973-1, LIME1, LOC105370769, FBP1, AP003068.1, JADE2, MIR6815, LINC00485, IGLV3-9, ENSG00000267986, PXN, UBE2A, ENSG00000224505, FAM171A2, FUOM, PARP14, LINC02912, PTOV1-AS1, IGFBP2, AL359182.1, MIR4767, TM2D1, COL27A1,
ILDR2, VN1R28P, CCDC169-SOHLH2, MCL1, TRBV9, ENSG00000282897, POU3F2, SLC52A3, ERLIN1, PIGV, ENSG00000268133, ZNF253, LIMK2, SFT2D3, ENSG00000279983, AL136309.4, FOXK1, RPL34-DT, PHF23, KIF26A, TSN, EPHA4, RHOD, PRDM1, VTI1A,
FBXO22, G3BP1P1, AC105345.1, GRK3, DDX17, ENSG00000223669, ATF7IP2, POLR1H, DNAAF10, GCAT, ENSG00000235857, PPP4R3B-DT, WIZ, TSTD3, NOTCH2NLA, LINC01305, B4GALT1, MPHOSPH6, LRP8, RPL17-C18orf32, KLK10, ENSG00000186493, SNX13, GRPEL1, HDHD5,
GXYLT1, FAM110B, ENSG00000274721, C11orf96, ZNF852, ENSG00000261832, HOXC10, LIMK1, PAX5, DFFA, CASS4, ENSG00000279401, FARP1, AL132801.1, UBA7, ISOC1, NUDT4, SGSM1, PDK4, THNSL2, ATP5F1C, PET117, SEPTIN6, AC064805.1, UBE2O,
ENSG00000266933, ZBTB38, ENSG00000255760, BCAN, N4BP2L2, ARGLU1, WNT9A, ENSG00000237276, ADAMTS7P1, ZSCAN30, GIT2, NALF1, GLIS1, PCED1B-AS1, SEMA6D, UQCC3, ENSG00000272446, MIR193BHG, ENSG00000145075, CCL23, MCMBP, NDUFAF3, ASAH2B, TBCA, ENSG00000271040,
ENSG00000248340, AC004803.1, TRPM2, MED19, DNM1P46, PCNX4-DT, MIR762, CSF2, GPRC5D-AS1, TTC33, C2CD3, AC093424.1, SLC17A6, TEDC2, ENSG00000279257, ENSG00000240006, CIMAP1B, SNUPN, ERO1A, AC020765.2, RNA5SP152, ZNF585B, LDAH, GRTP1, ZFYVE9,
ENSG00000281162, NDEL1, RSF1, ENSG00000261635, ENSG00000248538, PTPN23, EPCIP-AS1, ENSG00000248949, RRM2P2, ZNF599, LOC124903931, RCAN1, NEDD8, RBM25, AC010547.2, ABCD3, AGBL4, RN7SKP241, IMP3, FCHO1, ZNF17, PRICKLE2-DT, ETHE1, LOC105374524, NUP153,
RBM28, SLC7A11-AS1, ITGB2, KHDRBS2, DRC3, ENSG00000281974, DVL1, APC, TMEM138, EIF4EBP1, NPTX1, AC097358.2, SYNE1, ENSG00000218996, MAP3K11, SS18L2, ENSG00000276578, MIA2, ENSG00000236993, LINC02139, ENSG00000279069, TBL1XR1, SNRPGP14, C3orf86P, RNF169,
ITPR1, RPL10P12, CFAP65-AS1, EML2-AS1, CLDN12, NPPC, SNORD41, SREK1IP1, APTR, ST8SIA6-AS1, EML3, ENSG00000238018, ENSG00000253603, MSANTD3, PEA15, SNORD66, EPB41L2, PDE7B, ALDOA, ERICH6-AS1, ZNF600, CLK2, CBLN1, DCTN2, PCNX1,
TMED8, SLC29A2, LINC02015, HILPDA, MT-CO1, ZNF761, SNORD48, LOC100422519, MIR100HG, LINC00861, Z98752.4, LINC02026, WDFY2, FRS3, VSIG10L, AC004233.2, ENSG00000232504, ZNF814, PLOD3, NCOR2, NUDT14, ZNF614, FIGLA, MIR1205, LYRM4,
FAM20A, GANAB, ABCB8, ENSG00000255966, BMS1, TRAV41, RPL7P25, ENSG00000259784, APPL1, ELL, RN7SL738P, RPAP2, DDX20, SLMAP, UXT-AS1, MYEOV, ARL15, RPS8, ENSG00000246095, DCP1B, ENSG00000253677, RPL31, PPP1R14B, AMFR, TPD52,
COLEC12, CACNG8, RAB3D, ENSG00000273512, DLEU1-AS1, RNVU1-31, BCL11A, HOMER2, RCAN2, LRATD1, ERBB2, BTN3A2, GNG4, AP006287.2, PAQR9, ARL5C, ENSG00000256151, PGK1, ATP6V0C, TRAF4, GEN1, RWDD4, CREB3L3, AHCY, POMT1,
LOC101927661, TNFRSF8, ENSG00000281769, RPAP3, SLC39A8, ENSG00000280363, BX255925.1, ENSG00000246982, TWIST1, ELK4, OSBPL11, CYS1, ERGIC1, MUS81, GRIK1-AS3, MAX, WDR11, MT-TA, DHX35, BACE2, TRIAP1, MSH3, ZDBF2, TRIM6-TRIM34, AL160290.1,
TSPAN17, CDK5RAP1, PTGR1, INKA2, GGCX, PPL, ZDHHC17, TSC22D1-AS1, RPL10A, CSKMT, ZNF876P, DIAPH2, AC005779.2, GPT2, ZNF585A, RPL28, ZNF24, Vault-3, GAS6, BBS12, GNAT1, DOK6, TMEM185A, KLC1, AC092634.4,
ZFPL1, TRAC, SMURF2, ENSG00000277583, NOL4L, CCDC148, USP38-DT, LTN1, GPR137B, KRTAP4-8, ENSG00000204055, CCNH, LINC03002, ENSG00000260328, THAP11, GCNT2, ADAMTS7P4, SNORA38, STK36, EPPK1, ENSG00000267268, ZNF500, WDR35, PTPRCAP, TCF3,
ENSG00000227141, H2AC15, VPS52, ENSG00000235189, ENSG00000232963, NFU1, ZNF860, NBEAL2, S100A6, GPX3, TMED3, CLEC4G, TGS1, ENSG00000270177, ENSG00000259053, UBE2E3, LINC01962, BRD4, ENSG00000268070, DGUOK, ZNF526, TMC1, GUSBP2, TAGAP-AS1, DPF3,
DPH2, RPS8P8, DLGAP3, SEPTIN3, RPL19, MIR584, IFT74, CTSG, ALG14, CRISPLD1, MIR1322, ENSG00000283108, SUCLA2, AC106874.1, SHISAL1, LOC101927253, AL353651.2, COQ8A, EEF2, ARHGAP40, ENSG00000280852, WDR33, ZNF486, ENSG00000236008, RPH3A,
RAB1A, PTPRT-AS1, LRRC75B, CCT6A, ADORA3, CENPC, CRHR1, DIP2C, SLC25A30, PSME3, COBLL1, GUCD1, TAMM41, ENSG00000271099, ENSG00000273270, CLDN11, KCNIP2, WDR43, ACSL1, CTNND1, TIAL1, DNTTIP1, SACM1L, ENSG00000279377, MALRD1,
FAM135B, KRTAP2-3, C19orf73, MIR4739, DGKD, ENSG00000256742, PPP2R5D, INTS1, ENSG00000250159, GLUD2, THAP12, GHRHR, CAPN10, CDADC1, ENSG00000236333, AL365436.2, RNU6-1177P, ENSG00000240708, HASPIN, IPO7, AC104985.2, PINLYP, AC068831.6, HM13-AS1, MLKL,
AC025752.1, EPC1, ENSG00000255533, NSDHL, AC139149.1, LPAR3, CTNNA3, ENSG00000253186, ENSG00000270607, MT-TS1, CATSPER2P1, EIF4E, AC097372.1, TENT5B, KBTBD11, TMEM123, MARCHF6-DT, CEP63, MRPL1, AC093677.2, MT-TQ, CSF2RA, REXO1, NLE1, EXOC1,
PATZ1, CEP85L, ADAR, UST, AC013565.3, LSM4, AL356859.1, INTS6L-AS1, ENSG00000244573, SASS6, PNCK, QTGAL, ENTPD7, POLD3, TRNAU1AP, R3HDM1, ENSG00000278991, SHC1, SP6, CRYAB, TMEM214, SCN3B, LRRC8C-DT, FRG1HP, SNX29,
DRAM2, PCBD2, RFX2-AS1, CABLES1, PRADC1, AK1, HEATR5A-DT, SNAP25-AS1, MARK2P5, MTOR, ENSG00000228703, CHCHD10, ENSG00000243981, LZTS3, TIAM1-AS1, AC013509.1, ENSG00000246323, TRIL, APEX2, ENSG00000258658, INTS13, YBX1P7, LINC02090, GXYLT2, ENSG00000199719,
NYAP2, SNAP29, ALMS1, AC009063.1, BCAS2, AC004817.3, CXXC4-AS1, RBM3, LINC02518, ENSG00000227540, SLC35D4, ZNF475, SNX27, CHAF1B, DDX27, ENSG00000250264, NAIF1, RNU6-40P, LINC01558, ZKSCAN4, CD1C, LOC124905134, STARD13, ENSG00000266520, LOC105374780,
ERGIC2, IL23A, LINC01315, MIR6745, C4orf51, SNORD95, PDE7A, FZD10-AS1, MTR, WFDC10A, LAMTOR3, JADE3, NAT16, RPL32P22, ENSG00000279304, NEURL3, APOBEC3F, MARCHF1, MOV10L1, MT-TP, PRKCZ-DT, LLPH, OSTM1, PAQR5-DT, FAM86C1P,
DPY19L3, SLC2A8, GRHL3, NUP37, SPRY4, ZNF384, GFUS, MICOS10, LIMS2, B3GNT2, ZBTB44, PTRH2, MRPS9-AS2, MRPS5, IL12RB1, RPL15, ATP13A4, AC133528.1, ENSG00000269546, CDS2, NOL10, ADGRL1-AS1, TJP3, ABCG4, KMT5B,
FOXC2, PLEKHA2, RAB33B-AS1, ALKBH5, MIR3621, HTR1E, RHOT2, LINC00426, ARHGEF28, ENSG00000273341, AC009271.1, EML2, NAXE, ENSG00000215296, ZFP36, VWA5A, DCLK1, PLEKHA3, LOC105373496, G3BP1, AC120114.2, GLOD5, KDM7A, AL138995.1, NOC2L,
AC005746.1, MELTF-AS1, FAM220A, SYDE2, TRIOBP, ENSG00000230992, SNORD104, EFTUD2, AC011445.1, TIGD4, MIR205HG, ENSG00000231294, RPS5, ENSG00000240216, FAM47E, LINC00552, PIK3CA-DT, LRRC58, ENSG00000275948, ENSG00000144455, PDCD2L, SLC23A2, CRYBB2P1, PTPN6, STAC,
ENSG00000277072, AC112236.2, AC008622.2, ENSG00000279431, LINC02506, TAF1, ZNF596, EPHX2, GGPS1, DENND2B, HOXA2, Z96074.1, SNORA17A, TNRC6B, ENSG00000270332, PSKH2, VCAM1, NHSL1, C11orf65, SCIN, LINC01348, ABHD8, CDK2AP1, SLC2A9-AS1, CDK17,
ITPRIPL2, AC005625.1, EPHB1, LINC01285, LOC124900558, USP30, CREBRF, ENSG00000236420, IRAK2, ANTKMT, KLHL17, ENSG00000274299, RNU6-400P, AP003119.1, NDUFA6, ENSG00000281657, ENSG00000268858, NTM, MIA2-AS1, P3H2, MAP4K3, RGS10, ENSG00000250636, ENSG00000270562, EMSY,
ZBTB6, PANK3P1, LINC00261, PAG1, SH3GL3, SRD5A3-AS1, FBXL16, PPP1R3F, SLC9B1, ZFP62, MTG2, MAN1A2, ENSG00000254610, SLC9A3, PMPCB, RPL17, AMER1, DYNC2I1, COA7, MAN1B1, BCR, ZNF321P, RAP2C, ENSG00000229228, AL163192.1,
ARID5B, AMER3, LOC105374235, FGD3, LPAL2, HTR7, L3HYPDH, CA1, GCNT1, PPP1CB, ENSG00000276206, CDC20-DT, ARHGAP4, CSF3, PLA2G2C, CPED1, KCTD11, ADAMDEC1, RN7SKP235, RBL1, MSRB3, PORCN, AL031848.1, ERMARD, WNT5B,
PKD2L2, AC068234.3, ENSG00000268267, SPRING1, RPL13AP21, SURF6, BIRC5, RPLP0P2, SENP7, LINC02131, ENSG00000271538, MSRA, SLC25A11, RSRC2, SNF8, TOR3A, NR3C1, FAM222A-AS1, CEP57L1, AC004053.1, RUSC2, MIR3613, AC004466.1, AC125603.3, COG4,
WWC2-AS2, ENSG00000272297, UPP2, AC138932.2, LRG1, TXNIP, LLGL2, PURB, CGGBP1, LINC02863, ATP6V1G1, ENSG00000220378, CRTC1, CDKL2, TTC28, FHL2, AC024575.1, ZNF83, RNF39, RN7SL760P, COPS3, LINC01470, TSPAN12, COX5B, TGIF2,
PFDN2, KANSL2, LRIG3-DT, EOLA2-DT, ENSG00000267581, ENSG00000279095, ANKRD20A5P, CCT5, ENSG00000244281, PCDH12, AC124283.1, LAMA5-AS1, AC121764.1, PPM1L, MESTIT1, TMEM71, ENSG00000260537, DPP4, RAB3IL1, RPLP0P6, TTLL13, CHSY3, ENSG00000231188, RASA3, THEMIS,
PODNL1, HOXB9, MIPOL1, EXD3, HMGN1P6, MPP1, AL391069.3, TMEM232, HPN, MADCAM1, TES, BBS7-DT, PITRM1, ENSG00000231920, PSTPIP1, FBN1, HMGB2, CCND1, FCRL3-AS1, SNORD43, AL390294.1, ENSG00000233730, GREM1, AC123595.2, ADAMTSL1,
AL450468.1, ZNF621, ITGA4, SOX9, PRR5, MAP3K8, ENSG00000255104, MIPEPP3, EPHA6, DYNC1H1, CNOT4, RN7SL16P, BTNL12P, AL353708.3, FGD2, ROBO3, FBH1, CSNK1D, ENSG00000280354, COG1, LINC02843, UBR1, MSL2, TMSB10, AC093523.1,
UCHL1-DT, TRIR, PIK3C2A, NDUFA11, ENSG00000280308, AP003900.1, SELENOO, NUDT16-DT, SFXN4, ENSG00000269082, NAP1L3, PRKCZ, ENSG00000230337, ETFB, RPL36AL, NUP107, HAND2, DEPDC7, C19orf47, SNTB2, PLEKHA7, AL031432.3, AL121672.1, VPS13A, SIPA1,
ENSG00000274500, AL161785.3, MARS1, KCNC1, MIR148A, TK1, ENSG00000259685, LRRC24, ACTN3, MCOLN1, KMT5C, DENND5B-AS1, MTTP, IRAK4, SEL1L3, SSU72-AS1, UEVLD, AL035425.2, ENSG00000267146, MIR548AA2, COA8, ENSG00000260173, CCDC183, ENSG00000255443, SLFN11,
KBTBD8, NOL4L-AS1, DNAJA2, CDCA8, EIF4EBP3, SLC19A2, PTPRD, LOC107984851, ENSG00000232474, FRYL, TOP1, FBXO17, AL359258.2, GSN-AS1, ANKRD1, PIMREG, NEMP2-DT, FAM86FP, AATBC, ANKRD45, AMANZI, C8orf58, ENSG00000215464, ENSG00000198211, ENSG00000260565,
FECH, EREG, ENSG00000242770, IRAK3, RNU6-1101P, DACT3-AS1, C7, ENSG00000256073, MBP, ENSG00000257497, RUVBL1, EP400, AC087257.1, ECI1, FBXO7, HENMT1, ENDOG, GREB1L-DT, LARP4B-DT, RPF2, TNFSF8, MKNK2, SPATA13, GATA6, CCT8,
ACP1, ADAMTS13, TTLL11-IT1, TRIDDENT, LINC00327, SUB1, ENSG00000249887, MAP1S, ARL14EP, BTAF1, ENSG00000283549, SH2D6, RFX1, CDK6, PLD2, PET100, SLC66A3, USP7-AS1, ENTREP2, COMMD9, AC009656.1, ENSG00000267733, NBPF15, JUNB, SGPL1,
DMRT3, OR6P1, SLAIN2, CPE, PJA1, ENSG00000260572, CCDC127, PLAG1, AC116025.2, LAT2, VANGL2, KCP, LOC100288416, SPPL3, LINC02202, UQCR11, AL133343.1, FOXI3, LOC124904542, AC004825.2, ENSG00000279114, PPP1R1C, MYLIP, FCF1, PKP4,
IKZF1, ATOH1, ENSG00000250727, NAXD, CRIPT, PGAP2, GATD1, CTNNA2, ENSG00000273472, SND1, BCL9L, CYP2R1, ATP5MC2, GUCY1B2, EMP2, GPAT3, TPST1, CCNY, AC124861.1, MRPL57, JAZF1, PGAP4, C1QTNF8, POU6F1, H2BC20P,
MAFF, DCTPP1, NOP53, FHIP1A-DT, STXBP4, ENSG00000258404, ENSG00000180071, NACC2, HRC, ALG11, CSE1L-DT, COQ7, KRTAP9-2, ALKBH4, ZNF438, PAQR8, UCA1, MGA, FBXO9, SEC61G, TTK, DRG2, ADAT1, AC087623.1, CHMP4B,
MPO, AJUBA, MED13L, GPATCH2L, TMBIM6, COL23A1, AC015819.2, PDCL, TYK2, EAF1, ENSG00000279781, TNXB, SUCO, LETMD1, FAM162B, EHD3, F2RL1, LIX1L-AS1, CRACDL, ENSG00000213866, DRC9, ZIC3, GLYR1, TSPOAP1-AS1, AC092168.2,
AGBL2, RALGPS2, TBC1D3P7, TNFRSF10D, CCZ1, AP000777.1, AC100793.2, TREX2, PRSS27, MRPL32, POM121L2, TYMP, SPATA13-AS1, DNAJB11, LOXHD1, LINC02217, SLC35F2, LDHBP1, CENPL, ENSG00000254275, RECQL5, MSX2, AC015911.2, FRMD8, WDR97,
ENSG00000224128, GNB5, CDK9, CANT1, SCARNA11, DUS2, COPS6, ATF7-NPFF, FLVCR1-DT, IL18, AC023389.1, BSN, LGR6, AL499627.2, ZBED3, KRT8P46, SFXN1, SRXN1, DDX52, CDC25C, RBFADN, RABEP2, ANAPC2, KRT8, ZC3H7A,
RNVU1-26, MIR148B, RUSC1, ENSG00000257800, COPE, JMJD4P1, EPHA5-AS1, VPS26B, UQCC6, RILPL1, INCENP, GPR137, TEX261, BLM, THAP2, FAM229B, LURAP1L-AS1, RBM18, RN7SKP114, RNF4, ENSG00000266673, MTA1-DT, AL645608.2, MEF2D, SCART1,
BX470209.1, MCM2, SNORD116-24, HNRNPLL, PWWP3A, EPHA1-AS1, CCDC180, GLE1, TMEM255B, VILL, EBPL, DBX2, CRTAM, LOC124907890, RNF128, ZNF346, CHORDC1, CXorf58, ENSG00000279689, MICU3, FUT4, ADARB1, ODAD2, LINC00707, MDH2,
SLCO4C1, PPP1R18, SLC25A35, ATG13, ZMIZ1-AS1, ZFHX2, Metazoa_SRP, CERS1, ENSG00000267314, CFAP221, AP000892.1, GOLM2, FAM168B, TBX6, MPI, AC009041.1, TRAV3, TDRD3, TBKBP1, FBXO27, CA12, AC092747.1, TMEM132B, SNHG12, TMPRSS9,
AC080013.5, LOC124901619, ENSG00000260742, TCERG1L, PPIL2, ENSG00000253379, PPP2R5A, SNORA64, TASOR, APOBEC3H, MIR4681, CBX8, LRRC27, ADAMTS20, PDE4B, ATOSA, SEPTIN4, SLC3A2, AC090844.2, CNPY4, SERAC1, NMBR, TTLL9, LOC124900268, C1QL3,
SPICE1, AC124067.4, PPP1R13B-DT, ZFAS1, ESYT2, ENSG00000283623, PPP1R16B, PIAS2, ARHGEF3, TRMO, SPRTN, CETN2, SLC16A1, CYP1B1-AS1, LINC02098, TPRG1LP1, ENSG00000235924, VMA22, ENSG00000236068, RFX3, ST3GAL2, EHD4-AS1, LOC105369728, CENPU, AP003027.1,
ENSG00000269054, WFDC3, ENSG00000196295, EXOSC10, TP53, RNASE13, VIRMA, RBM26, ZNF225, LINC01944, TCEA3, BIRC7, SPTLC2, NARF, GSPT1, NAA38, SLC6A8, ATG7, ZNF19, ENSG00000235354, LINC01484, NECAP1, INO80B, AC009269.3, ZEB1,
COPS2, ENSG00000234832, AC073046.1, NDUFS5, GUCY1A2, RNA5SP429, PTMS, AL022724.2, EXO1, MAP2K7, ENSG00000215146, SHROOM1, CUTALP, NAGA, GMFG, CTSS, SPATA41, ATXN7L3, CENPBD1P, ZNF582, CYP26A1, ANKLE1, PIK3R1, ZNF182, TAFA5,
ATP6V1C1, FFAR4, ENSG00000258653, AC087235.2, RNU6-19P, CEMP1, MIR124-3, E2F3, METTL25B, ATP6V1G1P5, CASP8, ENSG00000274344, ENSG00000260526, ARL4D, HCK, NLRP10, AIMP2, COQ9, LOC101928450, ARHGAP33, TNC, RPL23AP77, FNBP1, ERCC4, GSDME,
ZNF670, CD86, ENSG00000225205, ERCC6L, ITPKB-IT1, TBC1D9, KTN1-AS1, CHST3, ZNF667, ENSG00000272523, NVL, NFKBIA, PHYHD1, TMEM68, ZFHX3, VEZT, SOX5, LNCATV, THYN1, SLC35E3, PATJ, KIAA1586, SLAMF8, AC005696.1, ENSG00000178636,
H2BC26, TLN1, TRAV18, ZRANB2-DT, MRPS23, RALA, RPS28, WSCD2, BNIP3P14, ENSG00000283485, ENSG00000223768, TATDN2, ENSG00000267188, FHOD3, KRTAP5-5, GON4L, LMNA, KCNN2, MSANTD2-AS1, LOC101928093, S1PR2, ENSG00000260000, ITPR1-DT, LRAT, LRMDA,
MAP1A, ENSG00000257345, SYNGAP1, TMEM59, RNA5SP89, CBLN3, AC006157.1, CISD1, AL355472.2, CFAP300, LOC105375903, HDAC10, ANKRD36B, FZD5, AL139099.1, RCOR1, AC008567.2, SNHG16, NADSYN1, AC017104.3, ITSN2, TCAP, CFTR, NAGPA-AS1, WDR49,
KLF7, SLC17A7, ENSG00000111850, FA2H, MTMR8, MIR153-1, MAEA, SIPA1L3, IGLV3-21, CLASRP, TLCD3A, DTNB, LINC01134, SLC49A4, TRIM54, ZNF569, PCCB, LINC01915, KIAA1671, GSK3B, AC010320.4, TSLIG2, TMC7, HOXC13-AS, CFAP20DC-AS1,
AL118522.1, ENSG00000268869, ENSG00000260624, RIT1, ENSG00000226133, DUBR, ENSG00000250387, ENSG00000279567, ALG6, HS2ST1, ZNF766, AL365295.1, ZYG11A, SLC38A2, PTPRS, NR2C1, ENSG00000272146, ELAVL4, HBEGF, MTCO1P49, CDH26, SRD5A1, UBTD2, PRPSAP1, ENSG00000263370,
AC007563.2, RNPS1, USP6NL, SVEP1, IGSF9B, M6PR, ENSG00000269859, ATP5PF, ENSG00000237166, TRIM16, ZNG1E, SLC25A4, ENSG00000233836, ENSG00000224126, ABALON, NCS1, SRCIN1, AC092484.1, KCNC4-DT, ENSG00000273004, FASN, NXT1, MIMS1, GNA14-AS1, MPHOSPH10,
VGLL4, NRL, SPHK1, CEMIP2, TBC1D8, PRPH, PRORSD1P, ENSG00000240050, LOC100287808, ENSG00000260005, SH2D7, ESCO1, EIF2B2, LNCMB2, AC009486.1, PIGM, DENND1A, SUGT1P4-STRA6LP, MYH15, POLR2F, ENSG00000275674, NR2C2AP, CRISPLD2, TBL1X, DNAJB5-DT,
MYCBP, MMP24OS, LIMA1, ZNF488, COX5A, UBE2G1, ENSG00000215440, BTBD3, MBOAT7, GTF3A, MYLK, LOC124903750, DORIP1, AC116351.2, ENSG00000273129, ENSG00000256615, MED17, LOC105371734, AL161772.1, TMEM108, LMO2, TMEM217, DDX1, SEC61G-DT, CLUHP3,
ENSG00000228485, ODF1, CD36, RBM27, ENSG00000246100, HELZ2, SLC12A8, ZGLP1, SEC23B, AL391001.1, ENSG00000232909, ENSG00000268790, CNIH4, RSAD2, GATA3, AC026726.1, FLRT2, ENSG00000243721, AC021188.1, ENSG00000281656, ALDH1L1, HOXB3, RIMS1, AL109811.4, MIIP,
SELENOH, LAMA5, PI4KB, MT-TW, SENCR, ENSG00000269388, ARMCX4, MSL1, HEXIM2-AS2, ZNF608, MYL5, YARS1, PARP11, ORAI2, MBLAC1, SYPL2, METAP1, ATL2, ENSG00000214347, PLPPR2, MTND3P13, GNS, PON2, ENSG00000272752, PBX4,
TMEM184A, ENSG00000267852, WASL, ENSG00000248127, AL049780.2, KLRD1, ENSG00000283245, RNF19B, EPS15, ENSG00000274864, LINC00941, NLRC5, SPOCK3, ENSG00000267140, SLC27A3, AL162595.2, RNU6-163P, OPLAH, ANKRD50, CYB5B, GSE1-AS1, UGGT1, AP3M1, EWSAT1, ZNF362,
LOC102546299, RTBDN-AS1, ZNF747-DT, TAB3, SPIN1, ROCK1, KIF18A, PRPS2, RAB18, ENSG00000249755, SMARCC1, EHMT2, LOC780529, AL592166.1, ATG3, ENSG00000273784, PANK4, LINC01399, LOC100422497, ATP13A3, ENSG00000272869, SLC4A3, MIR4733HG, LINC01931, LINC00210,
BBOF1, LARGE-AS1, AC015849.2, SPEF2, CDC23, NARF-AS2, LINC01091, CCDC39-AS1, TMEM230, RAD21, CARNS1, TRAJ7, AC008735.2, NEK9, LENEP, TTLL7, HOXA10-HOXA9, SYTL1, MYZAP, LINC01089, ENSG00000223635, KLHDC8B, LOC124900589, FIRRM, C1QTNF7,
ENSG00000237158, POLG-DT, FRA10AC1, HLX, SAPCD2P2, NCOA7, TNFRSF12A, NPHP3, RN7SL692P, OGFR, AC113398.2, SPG21, PCDHGC3, CCL2, ENSG00000256721, ADA, MEIS2, CBLL1-AS1, MIR3684, SNX1, MOSPD2, PAX8, LINC01925, LINC01179, ZFP2,
CPNE2, AC100839.2, MKS1, ADGRE5, WFDC1, CIAPIN1, RN7SL419P, MTCYBP32, ASF1B, DPAGT1, EMILIN2, USP36, TUBA1A, PRICKLE1, BICDL1, DHRS3, ZNF468, CHKB-DT, MPLKIP, GRAMD1C, EEF1AKMT3, ENSG00000159216, CCNE1, DECR2, CA11,
ATG16L2, MYCBP2-AS1, ZBTB8B, ZNF576, PLXNA4, ENSG00000196741, ZNF319, TAF7, ENSG00000245112, CCDC61, SLC25A43, ADPRHL1, LINC01806, C1orf52, EMC10, XPR1, MIR3124, TARS1, TICRR, NRBP2, ZNF214, NOP58, UBE3C, KLF14, GEMIN4,
ZNF365, FANCB, ARPC5, CHD1L, POM121, ATP2A1, ARHGAP31-AS1, CCDC62, GTF2IP15, URGCP, MRAP2, GLO1, AC100791.3, MINDY1, E2F5, KRT18P25, AL672277.1, RN7SL181P, ITGB5, PABIR3, MND1, ENSG00000283196, ENSG00000204196, KIAA1614, MIR4453HG,
ENSG00000263293, BIN3, ZMYND12, ENSG00000225978, ENSG00000272663, ENSG00000268067, SENP3, RPL18A, DAXX, AL353771.1, HSP90AB1, RNU6ATAC, RAB30-DT, ABITRAM, WNT2, KRIT1, DKK2, TBC1D20, EIF5A2, ITPKA, ENSG00000279771, MAFG, KMT2C, SLC68A1, FAHD2A,
FCRLB, RN7SL832P, TMEM41B, PLD1, COA4, MYRF, RNU6ATAC38P, ENSG00000272853, MIR6782, SRSF4, POP5, ABHD5, CLCN5, LINGO1, GOT2, ENSG00000261072, ARHGAP25, KCNS2, N4BP2L1, KRT7-AS, GOLGB1, MIR6892, LINC01038, TWSG1-DT, AC008063.2,
ENSG00000267924, ENSG00000214222, ZNF816-ZNF321P

Factor: BRD9 (bromodomain containing 9)
